microRNA set: Hoxa1
Species: Mus musculus
Database: miEAA, NPInter mature

microRNAs (12):
- mmu-miR-1961
- mmu-miR-196a-5p
- mmu-miR-196b-5p
- mmu-miR-1982-3p
- mmu-miR-2861
- mmu-miR-361-5p
- mmu-miR-379-3p
- mmu-miR-423-3p
- mmu-miR-705
- mmu-miR-759
- mmu-miR-762
- mmu-miR-98-5p
